# dolichal reductase (NADPH) activity

Organism: Danio rerio
Source: Gene Ontology annotations
Aspect: molecular function
Evidence codes: ISS sequence or structural similarity

Catalysis of the reaction: a di-trans,poly-cis-dolichol + NADP+ = a di-trans,poly-cis-dolichal + NADPH + H+.

Genes annotated directly (1):
- dhrsx (dehydrogenase/reductase X-linked): enables, ISS

Identifier: GO:0160197
Synonyms: dolichal reductase [NAD(P)+] activity
Parent terms: is a oxidoreductase activity, acting on the CH-CH group of donors, NAD or NADP as acceptor
